# Tax1bp3 (Tax1 (human T cell leukemia virus type I) binding protein 3)

Organism: Mus musculus
Source: TFLink, small- and large-scale evidence

Targets (1):
Myod1
